ZNF37A (zinc finger protein 37A)
Homo sapiens, ChEA3 tissue library, lymphatic

Content: genes co-expressed with the factor in samples of this tissue

Co-expressed genes (300):
TIGD1, TET2, B4GALNT2, ZNF471, ZBTB20, CLN5, GADL1, RP11-484L7.2, FGF13, USP34, MYLK3, TPH2, ZEB2, ZNF670-ZNF695, INTU, FBXO15, DICER1, NXNL2, ADAM32, NOPCHAP1, LCLAT1, RNF169, ASH1L, TRAPPC3L, BOD1L1,
ZNF160, BPTF, LHFPL5, PEAK1, ERVW-1, BRD10, CYB5R5, AKR1B15, VPS13D, CEP350, TEX35, RC3H1, BIRC6, ZNF480, ZNF141, RP11-9J18.1, POU2F1, CYP46A1, AKAP13, ZNF782, GSTO2, ZNF43, ZNF675, ZNF788P, JMJD1C,
ZNF506, EFHC1, SMCHD1, CCDC169, MYCBP2, TPRXL, ALPK1, RALGAPA1, BRWD1, PUS7L, SCAF11, ARHGAP5, USF3, DMXL1, SMAD2, NIN, CDK12, CCDC125, TLR1, ZNF470, OLA1P3, NIPBL, UBR5, TRIP11, POU5F2,
FRK, ZNF493, DOP1A, MBD5, MCF2L2, ZNF780A, TUT7, ALMS1, KCNV1, NFAT5, TNRC6B, AGO3, PRDM7, SETX, MED13, PLEKHG1, PIKFYVE, CHD2, VPS13C, PCF11, SPTLC3, PURA, ACOT11, RP11-124L9.2, VPS13B,
KMT2C, USP24, FER, TAS2R30, EP300, ZNF233, CAPS2, SCAF8, TET3, FBXL20, EFCAB3, SHOC1, MYO9A, ZNF571, SMG1, DDX6, PHC3, SETD2, CHD9, AKAP9, IFNK, SETD5, DIP2B, BRWD3, ZNF148,
SIMC1, CSPG4P12, GRK3, TULP4, CFLAR, PHF3, PGGT1B, MTRNR2L1, PSD3, KRIT1, ZNF780B, ZNF585A, CORIN, MGA, BICD1, ELK4, TMEM14EP, CYB5R4, AFF1, HNRNPA1P54, EPPIN, AGO1, ARFGEF1, TLR6, SOD2,
ATXN3, ZDHHC15, PDE6A, ZSCAN30, DYNAP, MTRNR2L12, RIC1, RP11-10O17.1, ZNF737, FAM47E, MARCHF1, TACC1, ZNF546, XRCC2, ZNF510, PHLPP2, RP11-646I6.3, CCSER1, CFAP69, LCOR, TTC3, RP11-274B21.1, PLXNC1, CCDC30, PRRC2C,
KLHL8, MAP3K1, WTIP, RREB1, AC008072.1, ZNF430, ZNF708, NAPG, RESF1, KLF8, FRYL, TBC1D5, GDAP2, MKLN1, ZNF484, ZNF525, LRCH3, RP11-477E3.2, ZNF37BP, SP1, ZNF652, RPAP2, MAGI2, NSD1, SON,
ICE1, ZNF721, PHF20L1, TTC7B, C12orf42, SRD5A1, KAT6A, SMCR8, ZBTB37, ZNF626, CPEB4, DOCK11, SIPA1L1, NBEA, ZNF253, PIAS1, BAZ1A, SPATA17, SNX27, GCC2, SPG11, NAV3, ADGB, LRP2BP, ANKRD17,
BRAF, DLEU1, POTEC, CDK13, LRRK2, KANSL1L, PCDHA4, TMC2, RP11-536C10.3, EPPK1, AFF4, STK4, RP11-631M6.3, CHD7, ZNF260, SNX13, NCOA3, CTD-2554C21.2, ZNF621, LCN15, GOLGB1, NPAP1, SSH2, EFCAB13, ZNF398,
AKAP11, USP6NL, DENND4A, AL023806.1, ERCC6L2, SUDS3, AGFG1, NCOR1, RP11-455G16.1, WDFY3, HTN3, CFL1P1, POLK, RP11-568G11.4, ANKRD12, CLASP2, PIK3C3, TLK2, DMXL2, DDHD1, ZNF441, ZNF774, SMAD4, ZNF562, YLPM1,
KRABD5, NSD3, SECISBP2L, MEF2A, ZFC3H1, ZNF268, RP11-641C17.3, STK33, KMT2A, LPP, ARID1B, ERBIN, BLTP1, GPATCH2L, NBPF10, FAM228B, RSF1, C2CD2, RPS4XP5, RP11-453N18.1, INO80, TEX9, EVI5, KIAA1328, CEP295
